Organism: Homo sapiens
Source: Harmonizome dataset CCLE Cell Line Gene CNV Profiles (part 2 of 2)
Set type: cell line
Association: gene-cell line associations by copy number variation of gene across cell lines
Measurement: copy number variation by microarray

High copy number, continued:
LINC00691, TMEM105, LINC00482, PANK2, SGO1-AS1, RNF24, DDX11L10, PROKR2, SLC38A10, FLT3, DEFB126, BTBD3, ALOX5AP, DEFB127, BCAR1, HAVCR1P1, CHMP6, BAIAP2-DT, LOC100294362, RNF213, ESF1, MIR338, MIR1250, MIR657, MIR3065,
SEL1L2, NRSN2, TCF15, SLC52A3, CSNK2A1, SRXN1, HAO1, BMP2, TMX4, TBC1D20, C20orf202, TMEM74B, DDX1, SLC1A6, SGSH, SLC26A11, ZNF254, GPCPD1, TEKTL1, RBCK1, FLJ45079, CMIP, MIR4740, FKBP1A, SDCBP2-AS1,
FKBP1A-SDCBP2, SDCBP2, SNPH, NSFL1C, SIRPB2, CHGB, LRRN4, TRMT6, NOTCH3, FERMT1, CRLS1, MCM8, FAM226A, FAM226B, NR1D2, HOMER2, KAT2B, MON1B, SHLD1, NKIRAS1, RPL15, ARHGAP42, CDS2, THRB-AS1, ISM1,
ISM1-AS1, JAG1, FRY, PSMF1, SPTLC3, FAM110A, UBE2E1, ANGPT4, TEX26, MIR4792, MKKS, SNAP25, RARB, TENM4, OXSM, NGLY1, LAMP5, TOP2B, MIR4442, DOCK2, RAD21L1, LOC339593, NEK10, CASP14, ZNF285,
CNTNAP4, LINC00692, VENTXP7, SLX4IP, TASP1, SOCS3, SCRT2, THRB, STK10, C20orf96, INSYN2A, NARS2, ANKEF1, SNAP25-AS1, TRPC6, MIR4307, LGALS3BP, CANT1, ENGASE, FANK1, MIR3920, HACL2, SYDE1, OR1I1, C10orf90,
SEC23A, SLC4A7, EOMES, CLK2P1, FAM221A, CCDC126, RPS2P32, TRA2A, CRB1, GPNMB, MALSU1, IGF2BP3, ZBTB41, LINC00693, GAA, EIF4A3, MIR4739, ZRANB1, MIR4296, CARD14, LRRC3B, FAM53B, CTBP2, B3GNT6, OMP,
CAPN5, LOC439994, F13B, ZNF257, ENPP2, MIR4791, NOVA1, TMC6, TMC8, BIRC5, TMEM235, IL40, TK1, AFMID, SYNGR2, TNRC6C, GDPD4, C1QTNF1-AS1, C1QTNF1, RSPO4, ASPM, MIR4484, DHX32, BCCIP, MYO7A,
AZI2, PAK5, CMC1, TEX36-AS1, TEX36, MAL2, UTP23, MIR4735, MIA2, GEMIN2, LOC100288846, TRAPPC6B, PNN, AARD, LHX9, C1orf53, PGS1, RAD21, RAD21-AS1, MIR3610, DEFB125, CCN3, TSKU, FOLR3, FOLR1,
ENPP7, DENND1B, FBXO33, KCNH8, DSCC1, PLXNA2, TIMP2, CEP295NL, SATB1, EIF3H, TNFRSF11B, FLJ37035, LOC283038, TAF2, TUSC7, SLC30A8, UROS, MMP21, SIRPG, MIR198, FSTL1, LOC100289473, CNTN6, CNTN5, LINC00639,
ADAM12, EEF1AKMT2, DNAH17, ZNF385D, NEK7, LAMTOR1, ANAPC15, MED30, CBX2, CBX8, PDYN, SIRPA, ZCWPW2, TMEM231, ACER3, MIR2053, CLNS1A, AQP11, USP35, CHST5, TRPS1, DYRK3, MAPKAPK2, IL10, PAK1,
IL20, IL19, PGR, USP36, SAMD12-AS1, AAMDC, EDRF1, LRRC58, MIR29C, MIR29B2, LOC148696, LINC00536, KCNT2, CD34, NR1I2, MIR3714, DNAJC15, GSK3B, CD55, IL24, STK35, CBX4, MIR3165, LRTOMT, CYP4F12,
GPR156, PFKFB2, YOD1, FCMR, C4BPA, C4BPB, FCAMR, PIGR, C1orf116, UPK1B, B4GALT4, RSF1, CR2, KCTD21, KCTD14, ALG8, NDUFC2-KCTD14, NDUFC2, THRSP, RASSF5, CR1L, IGSF11-AS1, ADAMTSL3, AKAP13, CLEC14A,
CD46, CD86, EGLN3, CR1, CFAP91, COX17, LOC642423, POPDC2, DAZL, NDUFB4, ARHGAP31, PLA1A, PLCL2, RPS10P7, ADPRH, RABL3, HGD, CD80, TMEM39A, TIMMDC1, POGLUT1, CCDC40, SSTR1, OR4F4, GTF2E1,
COLEC10, GAB2, INTS4, PTPRC, ATP6V1G3, BAZ1A, TBC1D5, LOC339862, CYTH1, TEX55, CFL2, MIR378C, ILDR1, POLQ, DTX3L, MIX23, CASR, MTBP, ANGPTL5, CFHR5, CSTA, CYP2G1P, WDR5B, FAM162A, EIF2D,
PVALEF, SAMD12, EXT1, CSRP1, HCLS1, EAPP, RNF121, IL18BP, NUMA1, SPTSSA, MIR181B1, MIR181A1, IGBP1P1, UBE2T, PARP14, PARP15, MMP3, MMP12

Low copy number (1737):
B3GAT2, DCPH1, LOC729603, EZR, RMND1, PPP6C, GTF2H5, ADGRD2, NR5A1, DYNLT1, MRPL18, MIR181A2HG, SOD2, MIR3918, LOC100128176, ARPC5L, NPTN, NOX3, MIR181B2, FBXO30, TMEM181, SNN, PEAK1, PDGFD, SYTL3,
MICU3, MRGPRX4, PNLDC1, MAS1, SCAI, AIRN, ACAT2, EPM2A, SYNJ2-IT1, RPL35, FBXO5, MYCT1, TFB1M, MIR181A2, TCP1, RAET1K, MIR3692, WTAP, OSTCP1, SNX9, SNORA29, IYD, AKAP12, ZBTB2, GOLGA1,
MTRF1L, RAET1E, RAET1G, SNORA20, KATNBL1P6, WDR38, VIP, LRP11, ULBP2, ULBP3, ULBP1, CLDN20, LOC100507557, LOC100129518, SERAC1, RAB32, FAM167A-AS1, RGS17, PGM5-AS1, FAM153A, LINC02901, LOC154449, MIR4644, DLL1, TBP,
PDCD2, FAM120B, PSMB1, OTOAP1, ZNF473, NUP43, ZC3H12D, SUMO4, PPIL4, PCMT1, TAB2, SAMD5, MIR4534, SOX10, ACOT2, TMEM252, PGM5, GPR31, RNASET2, MIR1913, MIR3939, MPC1, LOC100289495, TBXT, PRR18,
SFT2D1, LINC00602, SLC22A1, LPAL2, LINC00473, TAGAP, NR6A1, GSTA2, MIR4466, CNKSR3, ZNG1F, TULP4, RAET1E-AS1, OLFML2A, RAET1L, GKN1, FOXD4L6, ADGB, TIAM2, TMEM242, ICE2, NEFL, NEFM, ADAMDEC1, C6orf120,
DYNLT2, PHF10, ERMARD, DACT2, THBS2, NAT2, INTS10, LPL, LZTS1, LZTS1-AS1, ATP6V1B2, VPS37A, CNOT7, ZDHHC2, LOC100128993, FGL1, SH2D4A, LOC286114, PABIR1, PRKACG, KATNA1, GINM1, FAM27B, STXBP5, MIR204,
KIF25, FRMD1, AQP7P1, ACOT6, ZNF410, ENTPD5, PTGR2, PNMA1, DNAL1, ACOT4, MIR4709, BBOF1, NPC2, ALDH6A1, ISCA2, FCF1, PROX2, AREL1, RPS6KL1, YLPM1, DLST, FOS, PGF, LINC01220, NEK9,
ZC2HC1C, TMED10, EIF2B2, MLH3, JDP2, ACYP1, SMC5-DT, MAMDC2-AS1, CFAP95-DT, PTAR1, BANCR, ENTREP1, GPATCH2L, PSEN1, NUMB, RIOX1, LINC00965, SMC5, AGPAT4, MAP3K4, AGPAT4-IT1, MIR4505, RPS6KA2-IT1, PLG, SLC22A3,
CAHM, USP17L4, USP17L1, ZNF705G, SLC18A1, MIR548I3, GRM1, PPP2R2B, IGF2R, LINC01128, RSPH3, SCAF8, SYNJ2, PLEKHG1, CCDC170, STC1, NKX3-1, NKX2-6, ENTPD4, PPP2R2A, ADAM7, LINC00242, LINC00208, USP17L3, USP17L8,
NAT1, ASAH1, XPO7, NPM2, PCM1, FGF17, DOK2, SFTPC, MIR320A, POLR3D, PHYHIP, REEP4, LGI3, GFRA2, SORBS3, BIN3-IT1, C8orf58, PDLIM2, PDGFRL, PIWIL2, CEP43, SLIRP, SLIRP-OT1, ALKBH1, SPTLC2,
SNW1, NOXRED1, RNF150, MIR1260A, NGB, UST, FGF20, EPB41L4A, CEMIP2, AFDN, AFDN-DT, SMIM19, SHPRH, VRTN, SYNDIG1L, ABCD4, VSX2, SMIM20, SOD3, DHX15, MIR573, ANAPC4, SEPSECS, PI4K2B, SEPSECS-DT,
KLF9, BNIP3L, TGFB3, CHAMP1, OPRM1, ERG28, FLVCR2, RBM25, VIPAS39, AHSA1, CIPC, IRF2BPL, LOC391322, GSTT1, TDH, SLC35G5, DIO2, TCP10L2, SLC22A2, DKFZp451B082, ESR1, LONRF1, MIR3926-2, MIR3926-1, SLC34A2,
FNDC1, GNRH1, TNFRSF10A, R3HCC1, TNFRSF10A-DT, LOC286059, LINC00574, NEIL2, DEFB135, NUDT18, HR, DMTN, GSTZ1, POMT2, TMED8, SAMD15, MIR383, GRAP, FAM66B, DCAF4, TNFRSF10B, TJP2, HGC6.3, TTLL2, TCP10L3,
COQ6, MIR4275, FAM161B, RBPJ, ZCCHC4, SEL1L3, CLDN23, TBC1D19, IFT43, LPA, ZFYVE1, ISM2, C8orf48, ERI1, PPP1R3B, MIR4660, LRRC74A, VASH1, SLC20A2, MIR1322, MIR598, MIR124-1, MIR124-1HG, MIR597, C6orf118,
LATS1, PACRG-AS1, DEFA3, STON1-GTF2A1L, GTF2A1L, CDCA2, AIG1, IFNK, C9orf72, KCTD9, CHMP7, LOC100507156, RHOBTB2, TNFRSF10D, LOC254896, TNFAIP8, CCKAR, DEFB136, GATA4, EGR3, WDR27, BMP1, FHIP2B, DEFA5, CCZ1B,
OR4F21, CDH18, SCAPER, ANKRD20A1, UNC93A, STIM2, SPIC, SNORD104, SNORA50C, ARL1, CFAP95, APOH, CACNG5, CACNG1, SLC17A8, ZDHHC22, ANGEL1, DEPDC4, SCYL2, KLHL32, SOX7, PDE10A, CCR6, PPP3CC, NTF3,
MTMR9, PPP1R14C, EBF2, DOCK5, ALG14, CTSB, SLC39A14, FAM86B3P, MIR4659A, MIR4659B, GS1-24F4.2, LOC100287015, ESRRB, C8orf74, MIR876, MIR873, UTP20, CCDC149, KCNH6, ACE, FTSJ3, PSMC5, TCAM1P, MILR1, GH1,
SMARCD2, PRR29, ICAM2, MIR5047, DDX5, MIR3064, POLG2, PLEKHM1P1, ARHGAP27P1, DCAF7, TACO1, LOC729683, MAP3K3, LIMD2, STRADA, BATF, NOL11, SNORA38B, LRRC37A3, MYBPC1, C17orf58, PECAM1, GNA13, AMZ2P1, KPNA2,
MIR634, GAS2L3, PSMD12, CACNG4, PAPLN, TNKS, ACTR6, EQTN, MOB3B, PRAG1, PCDH7, IPCEF1, DEFB1, ASTN2, AGPAT5, MSR1, LOC157273, LOC100132352, LGI2, COMT, CYB561, RGS9, CSHL1, CEP95, SCN4A,
CD79B, CCDC47, MFHAS1, BPTF, HELZ, PRKAR1A, MIR635, WIPI1, FAM66E, DEFA4, SGSM3, BLTP3B, GOLGA2P5, MIR1827, LRRC19, BLK, DEFA10P, CNKSR2, PHEX-AS1, KLHL34, YY2, MBTPS2, SMPX, CBLL2, ARID1B,
PHACTR1, TPM4, PEBP4, SLC7A2, DEFA6, MTUS1, DHX40, TRPM3, MRC2, MARCHF10, TBX2, LTBP2, LINC02875, NACA2, TBX4, CHCT1, PPARGC1A, APPBP2, LOC440461, AXIN2, ERN1, AMZ2, MIR4524B, MIR4524A, ABCA9,
ABCA10, ABCA8, TRMT9B, PRSS55, MIR4435-2HG, DIO2-AS1, BIN3, SMS, PHEX, PRDX4, CXorf58, ZFX-AS1, SUPT20HL2, SUPT20HL1, ZFX, EIF2S3, SAT1, KLHL15, FXN, XKR5, FDFT1, QKI, MIR4737, HEATR6, ASH2L,
SMURF2, CCAR2, ABCA6, METTL2A, TLK2, TBC1D3P2, EFCAB3, SCARNA20, DDX42, TANC2, ABCA5, PINX1, PLAA, CAAP1, IFT74, ADAM28, DDX53, PTCHD1, APOO, SCARNA23, ARX, LOXL2, MAGEB6, MIR4729, GDPD1,
TMEM63C, LINC00674, SMG8, FAM90A10, FAM90A7, RNFT1, CA4, WFDC21P, USP32, RPS6KB1, LOC653653, TUSC1, SLITRK4, DNAI2, SASH1, PPM1D, SLC16A6, KCNJ2-AS1, MAP2K6, SOX9, INTS2, PPP1R2, SPANXB1, PPP4R3C, MAGI1,
STXBP5-AS1, NEBL, MAGEB18, VENTXP1, MED13, MIR301A, PRR11, TUBD1, TBC1D3P1-DHX40P1, RPL35A, DRC9, LMLN, ANKRD18DP, PIP5K1B, SPAG11A, MIR454, SKA2, TNK2, SENP5, COG1, SSTR2, VCF1, LINC01558, KBTBD11, LOC286083,
MGC16275, RPL38, UBE2NL, NOS3, KCNJ2, KCNJ16, BDH1, MIR4797, DLG1-AS1, ARIH1, LINC00511, DEFT1P2, DEFT1P, DEFA1B, DEFA1, OPA1-AS1, OPA1, LINC00632, CDR1, SOX3, SPANXC, LDOC1, DCAF8L1, MAGEB10, MAGEC2,
LINGO2, ZDHHC14, SPANXN4, YPEL2, DEFB4A, RNF168, UBXN7, CSH2, SMCO1, NRROS, WDR53, CEP19, CSGALNACT1, PIGX, FBXO45, SLC51A, MTMR4, SEPTIN4, PPM1E, DEFB4B, FYTTD1, APBA1, FAM167A, MGC2889, PLAAT1,
TDRP, ATP13A5, TFRC, CPSF4L, MTNAP1, CLN8, MIR596, ARSG, ANO4, LOC100506422, MIR922, DLG1, ATP13A3, GP5, ATP13A3-DT, HES1, LINC00887, LOC647323, LSG1, DPPA2P3, FAM43A, DPF3, SNORD61, TASL, POLA1,
MAGEC3, TNFRSF10C, SYNE1, PCYT1A, ADCK1, TM4SF19, DYNLT2B, TM4SF19-DYNLT2B, GH2, ZDHHC19, MAGEB2, MAGEB3, MAGEB1, MAGEB4, RAD51C, LRCH3, PAK2, TTYH2, MIR4268, BRIP1, GRAPL, LOC220729, MTMR7, CPN2, LRRC15,
XKR6, ZNF705B, FHL1, MAP7D3, ADGRG4, ARHGEF6, BRS3, CD40LG, MIR934, HTATSF1, RBMX, GPR101, CHPF, TMEM198, MIR3132, MIR3131, TTLL4, WNT6, WNT10A, CYP27A1, CNOT9, STK36, SLC23A3, PRKAG3, RNF25,
ASIC4, DNPEP, SLC11A1, VIL1, CTDSP1, MIR26B, PLCD4, CRYBA2, ABCB6, CFAP65, ZNF142, ZFAND2B, DES, IHH, USP37, LOC100129175, FEV, GMPPA, RETREG2, SPEG, BCS1L, LINC00608, MIR375, CDK5R2, MIR153-1,
RESP18, STK16, DNAJB2, GLB1L, ANKZF1, ATG9A, PTPRN, TUBA4A, TUBA4B, FTHL17, GK, TAB3, PDK3, ACOT9, DCAF8L2, SMIM10L2A, ZNF449, INTS6L, RIPPLY1, LINC00885, SLC4A3, STK11IP, DAZ2, OBSL1, INHA,
RUBCN, MIDEAS, SMG1P3, CDC42EP4, ARHGAP24, SLC5A8, TEX2, TTTY11, LOC100129034, TTLL5, LOC100507391, NR0B1, MMGT1, SLC9A6, LINC00892, ZIC3, SLC7A5P2, CXCR1, NHEJ1, CATIP, TMBIM1, H2AP, CXCR2, SRD5A1P1, MIR505,
CXorf66, FGF13, MIR320D2, MAGEC1, SPANXN3, ZDHHC9, ETDB, TBC1D8B, RADX, LOC400620, MELTF-AS1, MELTF, ZNF641, TEX14, H1-7, TRIM37, FBXO25, ANGPT2, ZNF596, PWWP3B, DLGAP2, SPANXN2, CEP112, METAP2, HAL,
ELK3, SUPT4H1, TSPOAP1-AS1, SST, RTP2, LIN52, LOC100131635, MIR331, MIR3685, MTHFD1L, TMEM207, CT45A6, GPBAR1, AAMP, PNKD, FARSB, FAM47B, CNPPD1, DYNLT3, XK, CYBB, FAM47C, ASB8, PFKM, CXCR2P1,
CCDC184, RUFY4, MIR504, FGF13-AS1, OR10AD1, SPANXD, SENP1, COL2A1, TMEM106C, RAB33A, UTP14A, XPNPEP2, SASH3, ZNF75D, CT55, SMIM10L2B, PSMD10, PRPS1, DNAAF6, COL4A5, RBM41, CLDN2, RNF128, MORC4, SNORA35,
MIR1912, MIR1911, MIR1298, MIR448, MIR764, MIR1264, IL13RA2, LUZP4, HSF5, CSH1, RP1L1, NEK6, MIR21, NR1H4, GMNC, SNAR-I, USP44, LTA4H, CCDC38, MIR944, FAM20A, BCL6, ARHGEF10, MID1IP1, SLC9A7P1,
CLDN1, CLDN16, MPC1L, MED14, ATP6AP2, CXorf38, BEX5, NXF4, GPRASP2, TCEAL6, PSMB7, CDK17, SAGE1, VGLL1, CCDC140, ARPC2, RPGR, MOGAT1, MAGEB16, OR13H1, GPR119, ENOX2, SLC25A14, ZNF280C, RBMX2,
AIFM1, BCORL1, APLN, GPC4, MIR18B, MIR92A2, TFDP3, CCDC160, MIR106A, MIR363, MIR20B, USP26, MIR19B2, PHF6, MIR450A1, MIR450A2, MIR424, MIR503, MIR450B, MIR542, MIR503HG, PLAC1, SMIM10, LINC00629, RTL8B,
RTL8A, RTL8C, AMDHD1, TEX13B, TSC22D3, VSIG1, IRS4, TRPC5OS, MIR5700, CEP83-DT, IGFBP5, RPL37A, MYT1, MIR4303, MIR1251, TPRG1-AS2, MIR135A2, RNF43, KCNE4, TMEM255A, UPF3B, ZBTB33, RNF113A, NKAP, NKAPP1,
SOWAHD, RPL39, SNORA69, MOSMO, LPP-AS2, FLJ42393, VWA3A, UQCRC2, TCEAL3, TCEAL1, TCEAL4, TMPO-AS1, LOC643770, ARMCX1, ZMAT1, LINC00630, ARMCX5, TMSB15A, GPRASP1, ARMCX5-GPRASP2, GPRASP3, RAB40AL, ACAP2, OSTN, TMEM44-AS1,
RRN3P1, PRRG1, TEK, FAM47A, OTC, TMEM47, MCF2, TNS1, NOX1, CSTF2, TAF7L, RPL36A-HNRNPH2, ARMCX4, HNRNPH2, TIMM8A, BTK, RPL36A, GLA, XKRX, CFAP47, IGSF1, ARHGAP36, HS6ST2-AS1, PABIR3, HPRT1,
MOSPD1, PABIR2, COL4A6, ALG13, KCNE5, NXT2, IGFBP2, C6, TUSC3, CT83, SLC6A14, AGTR2, SRPX2, SNORA53, SMARCA1, RHOXF1, RPL23AP53, ATP1B4, MIR766, STEEP1, LAMP2, UBE2A, NDUFA1, MIR4329, PDZD9,
SNRPF, NTN4, TNP1, RBMY1A3P, HAPSTR1, PYDC2, BEX4, TCEAL8, BEX2, BEX3, TMEM31, TCEAL9, RAB40A, TCEAL7, TCEAL5, CDC23, KIF20A, ETF1, SNORD63, WNT8A, HSPA9, FAM53C, TMPO, REEP2, P3H2,
LOC100132831, ARMCX2, TCEAL2, TMEM44, EPHA4, ESX1, MIR3180-4, FSHR, PAX3, SGPP2, F9, CENPI, TRMT2B, TMEM35A, RAP2C, STK26, ELF4, PRR32, ATG4A, CAPN6, GUCY2F, SERTM2, NUP62CL, ACSL3, HOPX,
NR2C1, RBMXL3, KRT19P2, MIR492, NDUFA12, PLS3, ATF7IP2, PECR, TMEM169, PDILT, MIR1277, SYTL4, TSPAN6, TNMD, SLC25A3, MYH9, LYRM1, CCDC50, CEP83, ANKS4B, ABCA15P, CRYM, ZP2, LDAF1, AKAP14,
SEPTIN6, NKRF, KERA, LUM, AMOT, EPYC, CCER1, ERCC4, RBMY3AP, ATIC, FN1, SNORA74A, SNHG4, VEZT, DEXI, LINC01963, TMSB15B, BEX1, MORF4L2-AS1, MORF4L2, UTS2B, TSPAN7, SMOC2, GFRA3, CDC25C,
XRCC5, EGR1, BCAR4, ARMCX6, ARMCX3, KDM3B, RRN3, GARIN6, LANCL3, MBNL3, GPC3, RTL9, CRIPTO3, DCX, UMOD, TRPC5, NUBP1, TVP23A, USP9X, EMP2, APAF1, IKBIP, IL13RA1, DCAF12L1, ZCCHC12,
SLC25A5-AS1, PGRMC1, SLC25A5, LINC00469, IGSF6, ITPRIPL2, TMC7, COQ7, PCDH19, CLEC19A, CCP110, GDE1, VPS35L, TMC5, DCUN1D3, LOC81691, CLLU1-AS1, CLLU1, POC1B-GALNT4, GALNT4, ACSM3, THUMPD1, ERI2, PLEKHG7, MIR484,
MCPH1, MPV17L, BFAR, MIR193B, MIR365A, DNAH3, CDR2, PITPNC1, MIR4718, CUL4B, CT47A7, CT47A4, CT47A3, CT47A2, CT47A1, CT47A9, CT47A8, GLUD2, CT47B1, CT47A6, CT47A5, CT47A12, CT47A11, CT47A10, TNFRSF17,
DCN, LINC00615, CLTC, EEF2K, RSL1D1, LCN1, LINC01502, PAEP, OBP2A, BRD8, NME5, TMEM186, PLP1, DLC1, FAM13B, MYOT, PKD2L2, ZC3H7A, NXF5, XXYLT1, PTRH2, ZCCHC18, LOC286437, SLC25A53, FAM199X,
H2BW2, NPY6RP, ATP11C, DRP2, LCN9, SOHLH1, SNORD96B, AMMECR1, GP2, ACSL4, NRK, SERPINA7, ARL6IP1, THOC2, SMARCAL1, SMG1, NEDD1, LONRF3, SYT17, DUSP6, ATP2B1, MARF1, ACSM1, KNOP1, TMEM250,
MRTFB, SH2D1A, ENTR1, PMPCA, C9orf163, INPP5E, SEC16A, ATP2B1-AS1, POLR3E, LITAF, MCTS1, C1GALT1C1, KLHL13, TNP2, PRM1, PRM3, PRM2, SOCS1, HNRNPA0, MYMK, DMRTA1, GLRA4, GSPT1, RAB9B, LINC01281,
METTL22, UBAC1, TMEM114, CT45A5, RRN3P3, LOC151484, GPR55, ARL13A, MIR548F5, GLT6D1, FRMD7, TEX13A, RPS15A, CIITA, TEKT5, TPRG1, HS3ST2, TUBA3D, LOC100130451, DHX38, WDR44, METTL9, MRPL42, SOCS2-AS1, SOCS2,
POC1B, ACSM5, CEP20, NALF1, GPRC5B, LOC643486, TTTY18, TTTY19, MB21D2, BTG1, BCL11B, LHFPL1, RMI2, RPL7A, CACFD1, ADAMTS13, SURF1, SURF2, SURF4, SURF6, MED22, SNORD36A, SNORD36C, SNORD36B, STKLD1,
SNORD24, REXO4, SLC2A6, GTF3C4, TTF1, MATR3, PLA2G10, C8G, LCNL1, CLIC3, PTGDS, LCN12, PAXX, DPP7, NXF3, PPP1R26-AS1, MIR4674, FAM163B, DIPK1B, LCN8, SNHG7, LOC100128593, LCN6, SNORA17A, SNORA17B,
LCN15, LCN10, CCDC183, CCDC183-AS1, TMEM141, CAMSAP1, KCNT1, OBP2B, GBGT1, PSMD1, HTR2B, SPATA3, ACTRT1, SPATA3-AS1, LINC00471, B3GNT7, SNORD82, SNORA75, SNORD20, MIR1471, COPS7B, NPPC, PDE6D, PTMA, HS6ST2,
AGPAT2, EGFL7, MIR126, MID2, CHRDL1, DIRC3, MZT2A, SDK2, RPE, DOCK11, KIAA1210, BIRC8, FAM90A27P, VN1R4, C2orf72, NUDT4, ZNF845, ACSM2A, ZNF347, NPIPB5, SMG1P1, SATL1, UBE2DNL, ERICH1, PARN,
ATP13A4, FBXW5, AJM1, EDF1, MAMDC4, RABL6, MIR4479, PHPT1, MIR4292, TRAF2, XIAP, TEX44, CLEC16A, BRD3OS, KLHL3, MIR874, LRRC26, MIR3621, GRIN1, DDX31, BARHL1, LINC00607, PAIP2, OR7A5, OR7A10,
OR7C1, PPP1R26, ZNF333, USP7, OCM, ENTPD2, MAN1B1-DT, LINC02908, FUT7, UAP1L1, NPDC1, ABCA2, MAN1B1, SAPCD2, VWC2L-IT1, LOC151475, CAB39, ZMYND19, TXNDC11, FCN2, FCN1, MIR3689D2, MIR3689D1, MIR3689C, MIR3689B,
MIR3689A, MIR3689F, MIR3689E, RALGDS, OR7A17, OR7C2, PMM2, MED27, LOC100129520, LOC401557, ARMC9, MIR4777, NUCLEOLIN, FIRRE, MIR3978, ALPP, ITM2C, DCAF12L2, MYL1, SLC25A43, VN1R2, UBE2N, LINC01239, ZNF665, MIR4717,
SNORD60, MIR3677, MIR3180-5, MIR940, BRICD5, RAB26, RNPS1, DNASE1L2, E4F1, MIR4516, ECI1, PGP, MLST8, ACSM2B, POF1B, ZNF711, MIR602, ADAMTSL2, RPS6KA2, CPPED1, RAB6A, EHMT1, SPACA9, FLJ42627, LOC652276,
DPH7, ANAPC2, RNF208, TMEM203, NDOR1, CIMIP2A, RNF224, SLC34A3, CYSRT1, STPG3-AS1, TUBB4B, TPRN, SSNA1, STPG3, NRARP, NELFB, CFAP77, SETX, MIR639, DNAJB1, PIERCE1, MRPS2, FGD6, PLPP7, LRRTM2,
ARRDC1-AS1, ARRDC1, BCOR, QRFP, GTF3C5, SNORD62B, UCK1, SNORD62A, PRRC2B, POMT1, CELP, BARD1, ODF2, CERCAM, PSD3, ECEL1P2, TMCC3, CPXCR1, SLC25A25-AS1, PTGES2-DT, PTGES2, BBLN, MIR548F2, MAP2, ACADL,
SLC16A14, ZNF677, ZNF415, SLC5A12, ZNF442, ZNF799, PKD1, MIR1225, TRAF7, ABCA3, CASKIN1, LIN7C, BBOX1, CCDC34, NACC2, BDNF-AS, MREG, DNASE2, RNF151, ZNF598, NPW, SYNGR3, SNORA64, SNHG9, SNORA10,
SNORA78, RPS2, JUNB, LINC01619, RNASEH2A, PRDX2, RNU6ATAC, RTBDN, MAST1, VWC2L, PDPK1, CCNF, NTN3, ATP6V0C, AMDHD2, TEDC2, CEMP1, TBC1D24, ABCA17P, MIR3178, COQ4, SLC27A4, TRUB2, MIR219A2, MIR219B,
SWI5, URM1, GOLGA2, NTNG2, NDUFB7, ECEL1, MIR4669, CLEC17A, IFT56, MIR4468, ZC3HAV1L, TMEM213, ZC3HAV1, TRIM24, AIF1L, NHERF2, NTHL1, DBH, GFI1B, MRPL41, TSC2, LANCL1, MSRB1, RPL3L, NDUFB10,
MIR548AJ2, ERVV-2, NMUR1, RNF216-IT1, ERVV-1, MIR4776-2, MIR4776-1, PTH2R, PALM3, DCAF15, PODNL1, TMEM164, IL27RA, ZNF160, RLN3, BRME1, CC2D1A, PIKFYVE, ABCC6P2, HTR2C, NAIF1, SLC25A25, PODXL, SIL1, ZDHHC4,
INTS15, ZNF853, SNORD41, EEIG1, DPM2, PIP5KL1, FAM78A, HOOK2, BEST2, KLF1, SYCE2, GCDH, GET3, TRIR, LOC643339, NAP1L3, TSPAN12, MSL3B, HJURP, KANSL1L, FIBIN, AKR1D1, ZNF433, ZNF763, BDNF,
ZNF491, ZNF440, NTAN1, TSC1, GLE1, IQCK, KLHL4, ENTPD8, NSMF, NOXA1, NEU2, GFER

Set: JHOS4
A immortal human ovary-derived fibroblast cell line cell that has the characteristics: Human ovary serous cyst adenocarcinoma cell line. Cell growth is slow. (Cell Line Ontology, CLO_0051443)
